Organism: Homo sapiens
Source: Rat Genome Database disease ontology annotations
Evidence codes: EXP inferred from experiment; IAGP association of genotype and phenotype

Genes annotated directly (2):
- CEBPE (CCAAT enhancer binding protein epsilon): EXP from CTD PMID:28369034; IAGP from ClinVar PMID:11313242; IAGP from ClinVar PMID:17170124; 3 more
- SMARCD2 (SWI/SNF related BAF chromatin remodeling complex subunit D2): EXP from CTD PMID:28369034; IAGP from ClinVar

Disease: Specific Granule Deficiency
Identifier: DOID:9000265
Synonyms: Lactoferrin-Deficient Neutrophils; Neutrophil Lactoferrin Deficiency
Parent terms: is a leukocyte disease
Child terms with annotated genes: Specific Granule Deficiency 2 (1); Specific Granule Deficiency 1 (1)
